microRNA set: mitotic nuclear envelope disassembly
Species: Homo sapiens
Database: miEAA, miRPathDB GO Biological process mature

microRNAs (5):
- hsa-miR-205-5p
- hsa-miR-24-3p
- hsa-miR-488-5p
- hsa-miR-663a
- hsa-miR-92a-3p
